GOBP_POSITIVE_REGULATION_OF_PROTEIN_LOCALIZATION_TO_CELL_SURFACE
Homo sapiens, MSigDB 2026.2.Hs, GO biological process

positive regulation of protein localization to cell surface

Exact source: GO:2000010

Members (18):
- ABCA7 (ATP binding cassette subfamily A member 7)
- AKT1 (AKT serine/threonine kinase 1)
- CACHD1 (cache domain containing 1)
- EPHB2 (EPH receptor B2)
- GPD1L (glycerol-3-phosphate dehydrogenase 1 like)
- HSP90AB1 (heat shock protein 90 alpha family class B member 1)
- MAP1A (microtubule associated protein 1A)
- MIR520B (microRNA 520b)
- MIR520E (microRNA 520e)
- RANGRF (RAN guanine nucleotide release factor)
- RIC3 (RIC3 acetylcholine receptor chaperone)
- SNX33 (sorting nexin 33)
- STX3 (syntaxin 3)
- STX4 (syntaxin 4)
- TM2D3 (TM2 domain containing 3)
- TMEM35A (transmembrane protein 35A)
- TNF (tumor necrosis factor)
- TYROBP (transmembrane immune signaling adaptor TYROBP)
